Transcription factor: NME2 (NME/NM23 nucleoside diphosphate kinase 2)
Species: Homo sapiens
Database: ChEA3, ReMap ChIP-seq library
Content: genes near the strongest ChIP-seq peaks of the factor, merged over experiments

Putative targets (1452):
LINC01645, SLCO3A1, TMEM220, TMEM220-AS1, SMIM36, MIR6124, TENM2, RNA5SP471, KLHL29, LINC02089, LINC01914, LINC01798, LINC01413, ABCA5, RNA5SP511, SCGB1B2P, PTHLH, MMP2-AS1, TMED7, MEIS1, MEIS1-AS3, BCL11A, TMED7-TICAM2, NOG, MEIS1-AS2,
MIR124-1HG, LETR1, RAB9B, LINC02181, RNU6-924P, MIR124-1, LINC01497, SGCZ, LINC02898, TAB2-AS1, RNU4-2, VAX2, MOCS2, HNF4G, NECTIN1, RNU4-1, RNU6-772P, SYNPR-AS1, RNU6-832P, CYP7A1, LINC00589, LINC02099, RN7SKP147, RORC, ZNF507,
NUMBL, LINC01679, AQP1, RNA5SP134, MYOM3, IRAG1, SIRT4, TTC5, F11, EDEM1, CEACAM20, KCNIP3, STEAP4, SOCS5, RNA5SP371, DAPP1, LINC01695, TSHZ2, MREG, UCN3, LDAH, TMTC1, KLF6, WARS2, RPRM,
RAP1GAP, HBD, IL1RAPL1, TRHDE, MANBAL, PGC, BGLT3, BBOX1, ZNF474, HIF3A, SLC25A48, RNU6-1053P, DHX8, MIR1180, UPK3A, CCDC9, CACNA1C-IT3, HCN4, AHR, ZNF419, LINC01966, RNU6-971P, ITGAE, NME2, LINC01102,
FAM222A-AS1, SLC18A2, KCTD15, ADRB1, NDEL1, HBG1, MIR488, PLAAT5, LINC00487, DUSP22, RN7SKP257, SCN9A, NFIL3, LINC02472, ZNF772, LINC01082, GSX2, RNU6-1088P, POPDC2, CYP3A43, RNU6ATAC37P, CCSAP, LINC00559, TBX5, TBX5-AS1,
CD70, SGCA, MRPL43, LZTS2, LNCNEF, SGCD, LINC01143, RNU6-967P, TWNK, TTLL11, XRCC5, RNU4-50P, MIR490, MIR5579, ACOT4, TFAP2D, LINC01831, DEFB132, RNU6-1312P, RN7SL563P, RN7SL251P, RNU6-195P, HADHA, CELF4, SIGLEC10,
ZNF207, MIR632, RNU6-485P, SERTAD3, C17orf75, LINC02454, GABRA4, SLC8A2, LINC01148, RN7SL690P, COL1A2, GABRB1, SV2C, SLC13A2, C2CD4D, DSCAML1, TRPA1, SNORA79B, LINC00927, ARNT2, LRRC3C, IL10RB-DT, IL10RB, HADHB, LINC00700,
PTGR3, RASA2-IT1, SIX3, GIMD1, SIX3-AS1, LINC00486, MIR6502, SLC22A14, LINC01941, EIF2B4, SNX17, MIR6739, HBB, RBP5, LINC01227, ITGA1, PELO, RNA5SP438, LINC00347, VANGL2, LINC02270, PVR, ARR3, AGAP1, RNA5SP472,
BBC3, TSHZ1, CRB2, LINC01812, EIF3K, MGAT4C, ANKRD50, CLSTN3, MAP4K1, LINC00926, BPIFB4, MIR4679-2, RAP1B, ANKFN1, MIR3681, SLC22A13, SHANK2-AS2, CEBPE, RNU4-80P, CEACAM19, LINC02112, SCGB2A1, COX17, NMRK1, OSTF1,
MROH9, MTCL2, GTF2A1, RNY1P16, CLEC2D, MIR4735, RNU7-134P, CEACAM18, PPP1R9B, GPR162, PEPD, ZNF773, MASP1, MME-AS1, LINC01688, CEBPG, ZNF513, MIR486-1, DLX3, TRAV22, SNORD126, SMAD3, MIR5692C1, SCO1, MIR4671,
DLX4, PLCXD2-AS1, TNS4, SH2D6, STIP1, CAPG, ACOT6, MIR4689, BLVRB, ANKRD53, FOXN1, HOXA5, LINC01920, DMXL2, LINC02423, BHLHE40-AS1, SPTBN4, ADPRM, UNC5D, RBMS3-AS2, LINC02235, LINC01873, LINC01559, AHDC1, RNA5SP133,
AKAP1, MIR204, MIR3129, AZGP1, LINC01392, IZUMO3, HOXA6, MCM10, MIR4500, RN7SL156P, PLCXD2, BHLHE40, COL10A1, EXOC4, CHRM2, ZEB2-AS1, LINC01291, RNA5SP98, SCG3, SYCP3, ANKRD9, P3H3, PCDH17, C1GALT1C1L, JAKMIP2-AS1,
HES7, C1RL, LINC00052, RNU4-42P, ATXN7L2, HOXA3, MIR128-2, RNF222, MIRLET7A2, RAB41, LINC01833, DLX6, ATP2B2, RNA5SP186, LDB2, CHST8, GTF3C2, ACSBG2, LDHAL6B, LINC01249, NKX2-8, LINC02440, MIR100, FASLG, CCR10,
GLYR1, C1RL-AS1, RNA5SP96, RNA5SP335, RNU6-1204P, MIR4710, UBN1, HPS1, HS3ST4, RNU6-1216P, TLDC2, PXN, LINC01977, LMO1, UQCRB, SLC1A1, RNU6-1313P, TMEM117, RN7SKP203, LINC00608, ORMDL3, SIGLEC1, GSDMA, RNU6-244P, LINGO4,
IDH3A, CIB2, RNA5SP460, CNTNAP1, ZNF420, RNA5SP65, NHERF1, FGR, RN7SL461P, ADAMTS18, MIR3615, MIR1200, LINC02280, MIR8081, KLRF1, LINC01987, LINC02320, LINC00239, FXYD2, LINC02293, TMIGD1, LEMD3, GLCCI1, FAM171B, ARL6IP5,
KRTAP5-9, ROCR, SMAD7, GHR, ALOXE3, LINC02409, TRHDE-AS1, ANKH, LEPROTL1, CYB561D1, KCNK3, LINC01936, TEX261, DHX36, CWC22, SHISAL2B, KCND3, LINC01750, HOXA4, HOXA-AS3, TIPARP-AS1, IFNAR2, RNU6-1121P, LINC02551, DUSP10,
FOXI1, ZNF536, TPRG1L, SULF1, TMEM132D-AS1, NEDD1, CAPZA2, MIR608, ZEB2, LINC01863, CD248, MIR370, CACNA1C-AS3, MIR1265, CCNB1IP1, NFIC, MIR1471, RNU7-60P, UBA3, FOXA2, MAFB, P2RY4, TIPARP, RNU4-83P, LINC01432,
RN7SL674P, TRIL, MIR604, PRAC1, ALMS1, MAEL, ILDR2, MIR1278, GPR149, SNAP25, SERTAD1, CALN1, EHF, RNU6-1241P, LINC00492, LINC01942, RYBP, RNA5SP197, MIR3190, RNU105C, RFTN1, OR4K2, MYRIP, ZNF569, NUAK1,
ZYX, MTERF3, IGSF23, RASSF9, PTDSS1, LINC02294, LINC02568, PI15, LINC01252, LINC00322, TMEM132A, KCNT2, ZNF226, RN7SKP100, LINC01152, NOD2, FIGN, FAT3, TEKT1, RNA5SP199, ZNF570, PLEKHH3, RAI2, ANP32A, SPESP1,
TSPAN31, CLDN17, RN7SKP285, TRPM8, PECR, DAAM2, TMEM132C, DEFB115, TRAV23DV6, PRAC2, TRDJ2, TTN-AS1, LINC01830, LINC01829, NOX5, PPP2R1A, FEV, LINC00861, RNF213, MIR6892, CASC16, LEF1-AS1, RCSD1, MIR548G, MIR184,
SEMA6A-AS1, HGF, KIAA0232, EHD3, TRDJ4, HMGN3, RNU5B-4P, CD93, DYNC1I1, ZNF534, PLEKHH2, TRDJ3, ZNF365, BRD7, PFKFB1, FERMT3, SORCS3, ZNF574, LINC03040, ZHX2, OCLM, RN7SKP235, CAPN14, TNFRSF11B, CDH18-AS1,
MIR4475, SARAF, TMEM169, HMGN3-AS1, INF2, OVCH2, SLCO1C1, RNA5SP293, MEGF6, ATP6V1B1, TRDC, HOXA7, LINC02059, RN7SKP167, FDFT1, NAV2-IT1, RNU6-958P, CBX4, HPR, DPP6, MTR, TICAM2, IPPK, ARC, POLR2M,
LINC00261, CCDC140, PLA2G2F, HPN-AS1, EXOC3L4, CUX2, AGAP2, RNU6-220P, NAT9, LGALS12, TIAL1, ADAM33, TRAV21, BZW1, MIR2467, HTATIP2, PLCB1-IT1, SLC38A12, ABCC9, ZNF615, PAX3, AGAP1-IT1, CYTIP, IFNL4, LINC01690,
HOXA-AS2, LINC02447, STC1, SLC17A6, GRIK5, ZNF804B, MIR1301, RNPC3, MC2R, TMEM109, NRON, FAM170B, RNA5SP394, LINC00677, SCN2A, RAB3IP, MIR3123, ZBED8, RNA5SP326, INSL4, SNORD113-1, LINC00558, THRB, EFCAB6-AS1, TNFAIP2,
GSDMB, LINC02106, NEUROG1, MIR670, NFASC, RNU6-1249P, F11R, SETD6, TMEM208, GOT2, FBXL9P, INSRR, PDIA5, MIR708, APEX2, KLF11, MIR3185, PLSCR1, INAFM1, MIR218-2, WNT7B, LEF1, TMEM184A, COL8A1, ZNF227,
HSPA12B, TMEM151A, RN7SKP136, MINDY4B, MIR6801, LEMD1, OR10Z1, LINC02189, MIR4804, LINC01884, LINC02188, C20orf96, SLC6A19, NEO1, ZSCAN22, CRYBG3, SUB1, RNA5SP198, LINC01605, RNU6-103P, ASNSD1, TPX2, RNU6-601P, NAV2-AS2, MSH3,
LINC01234, RNU6-619P, THRB-AS1, CMKLR1, RN7SL474P, EVA1A, FSTL1, CA12, LINC01160, CD300C, LINC01899, IFNL3, PIK3R5, LINC01435, ECSCR, MIR2116, LINC00184, MEOX1, DHFR, ACIN1, TEX35, FRMPD4, RNA5SP322, LMCD1, RAET1E,
FAM131B, MIR8057, CCDC70, SSTR5-AS1, LINC01720, MESP1, SSTR5, SMIM2, KIRREL3-AS1, NCAM2, RNU6-1220P, SBK2, RNA5SP90, ERG, PSMG3-AS1, GALNT9, CRYBA2, ZFP30, ZNF781, MIR5186, MIR4476, PHF21A, LINC01354, DBH, LAMB4,
SELP, RN7SL160P, HDHD3, TRDV3, SORCS1, MYH8, MIR3161, MIR7973-1, RN7SL612P, SEMA4G, RN7SL50P, RNU6-1188P, EPB41, PPP2R5C, MSTN, GCM1, PRKCH, TRDJ1, PSMG3, MT1HL1, LINC02149, RNA5SP64, C14orf119, KCNJ2-AS1, SERPINA12,
TFEB, VN1R1, MIR1208, LINC01018, ARHGDIB, ITPKC, LINC02872, ARHGEF15, RNU6-990P, PIK3AP1, MIR216A, TCIM, ATOH7, SLC35F3, PRELP, RNU6-1163P, LINC00678, OR4C11, LHX8, ZNF614, PDGFC, NPAS4, MYB-AS1, DNAJC18, TMEM168,
MIR378E, LINC01484, DLEU7-AS1, MIR504, RPL26L1, GNPNAT1, LBP, RNA5SP291, MIR99B, RNA5SP330, LINC00536, VIM-AS1, IKBKE, SERTM2, RPL7, DCAF7, RNA5SP99, RNU6-99P, NEGR1, RNU6-442P, SNORD113-2, ODAM, TRDD3, LCE6A, RGS8,
MIRLET7E, HSF4, SUOX, KCNJ2, HLX-AS1, HLX, LY75-CD302, LY75, SIGLEC8, LINC02349, CDH18, STN1, GMFB, SP4, MAPRE3, DENND2C, KCNMA1-AS2, GPR137B, PDK2, RNA5SP34, YIF1A, CNTNAP5, MIR4778, SMIM2-IT1, TAFA1,
HCAR1, SCARA5, AVEN, FAM184A, MACROD1, DBH-AS1, EMX1, MIR1269B, UTP23, MIR8077, SNORA70C, RN7SL391P, LINC02315, GHRH, FAM3C, DCTN2, ARSI, MYO18A, MTMR7, REPS2, SFR1, AXL, OR6N1, NNT-AS1, VIM,
TRAV20, SHANK2-AS1, MIR125A, RDH10, RNU6-1046P, LINC01774, PDCD5, TTR, STRIP2, RALYL, SPACA6, RN7SKP139, DPH5, KIF5A, KBTBD4, RNU5E-10P, LHX5, LINC01603, EIF3H, KIF4A, AGAP2-AS1, RNU7-43P, KRT9, MAGI2-AS1, SPACA6-AS1,
TRDV1, EED, NNT, CCL2, VASH2, LHX5-AS1, TRADD, B3GNT9, FBXL8, DELEC1, SMIM30, RN7SL60P, TMPRSS15, CSMD1, NR3C1, ABCA9, LINC01375, RNU6-1155P, GNB3, KRTAP5-10, KPTN, MIR4270, NAPA-AS1, MIR133A2, IL18R1,
JPH2, IL33R, RNA5SP85, IFNL2, PCSK5, LEFTY1, MIR2278, RNA5SP28, COQ8B, USP29, NPC1L1, GRM6, TMEM102, FGF11, CDH13, PDZD11, INKA2-AS1, MIR1268B, SNX20, RNA5SP478, KMO, CDK5R2, KTN1, RN7SKP255, ADAM21,
LINC01726, CCR8, ZNF287, SGK2, ERVK3-1, KRT83, LINC02439, LINC02412, RNU2-13P, TENM1, NFIX, KRTAP4-3, RNA5SP507, PARAL1, ANKEF1, LINC01683, NRG1, LINC01838, MLIP-IT1, MIR5197, RNU6-793P, CCR7, MIR1827, ZNF529, MIR4685,
MIR4714, PLA2G2D, PCDH9-AS1, FXYD3, ITGB6, NKX6-3, FBXO48, LINC01923, PPP3R2, RN7SKP61, RNU6-649P, RNA5SP459, PLK1, LINC02028, ZNF382, DLX6-AS1, RNU1-8P, MIR6883, NME1-NME2, UBL4A, MIR137HG, PRICKLE4, PAG1, NME1, APLF,
TRAJ61, PAX4, TBX21, ADAM20P1, CHRM3, FRMD6-AS1, LAGE3, SOAT1, PTX3, E2F2, DCTN1-AS1, RNU6-1264P, RNU6-692P, ALMS1-IT1, RN7SKP143, ATOH1, RNU6-522P, RNU6-1066P, ODF4, MIR6769B, PLEKHF1, GABRG2, HOXA10-AS, KANK2, KRTAP5-8,
IGSF21, RNU6-224P, EMP2, SBK3, CERS6, OR4D1, ATG2A, MIR6749, MIR6750, PPP2R5B, C8orf17, SNORD113-3, MIR6779, TNFRSF1A, TTTY18, RNU2-55P, RNU6-288P, PAX1, RNA5SP374, CR1L, COMETT, GOSR2, LINC01202, TBC1D10A, NYNRIN,
RNU6-406P, LINC02213, TRAJ59, CDK17, MIR217, SNORA68B, GABBR2, MIR196B, AP2S1, SNORA70G, LINC00676, MIR944, JAZF1, SERTAD4-AS1, CSTF3, CDC73, PRAG1, HOXA2, BMP7-AS1, PLAAT1, SCGB3A1, OR5D16, POLE4, CHRNB1, KLHDC9,
CDK18, RNA5SP109, DENR, RNU6-1248P, OR6K6, OR5L2, SUCLG1, CRH, HGD, DHRS7B, ZNF541, MIR592, ADISSP, PROX2, TBX4, C19orf84, RNU6-328P, IP6K3, GFRA1, ZNF461, GRM2, RN7SKP162, TMEM174, RNA5SP218, TENM4,
JAZF1-AS1, ZNF607, ZG16B, RN7SL813P, LINC02572, LINC00587, NAV2, TRAJ58, LINC02074, CSTF3-DT, EML5, FTMT, TRDD2, DDX4, RNU6-401P, RN7SL318P, LINC02223, FDCSP, MIR375, EPB41L4B, ZSWIM6, UBASH3B, PRX, ECRG4, RNU6-648P,
IQCA1-AS1, CCL7, RNU1-117P, TRDD1, CEBPA, LINC02000, SLC10A3, RNU6-98P, IKZF4, MET, SLC12A2-DT, SPTA1, RNU6-869P, TRDN-AS1, TNPO1, NTM-IT, EXTL3, ZNF792, RN7SL148P, OR6N2, MIR4312, CYP1B1-AS1, GRAMD1A, PHF12, MIR2117,
SNORD112, GRM8, MIR6887, RN7SL204P, RNA5SP164, AFAP1L2, CPNE3, ANKDD1A, BMF, C3orf70, SLC48A1, APBA1, ROCK2, MIR2117HG, LINC02411, CST8, MAL2, SCN4A, RMDN1, F5, GAREM1, MIR4262, TTTY19, GRIN2A, TNC,
RNA5SP101, ACTN4, SLC12A2, CEBPA-DT, LINC02378, TRMT10A, SERTAD4, TLR2, RCBTB2, CLVS1, CD3E, HEPACAM2, BAG3, RNU6-904P, ACTR2, RNU6-667P, RETREG1, AIRIM, CDCA8, TOP1, GMNC, FMN1, PROM2, TRAJ57, MNT,
XPO7, SLC24A3, PDE4D, ZNF30-AS1, RNA5SP352, GABRG3-AS1, HLF, ZNF30, RNA5SP194, SCGB1D1, ATP6V1B1-AS1, RNU7-120P, PEAR1, RNU6-1079P, NOL3, RNY3P14, LINC01894, MIR6870, THEM5, CYP4F2, MTTP, SLC6A15, HPCAL1, SLCO6A1, ETV6,
ZNF677, ASXL2, ZBTB25, LINC02125, MYB, RPS6, KIF2A, SPEM2, KITLG, ZNF585A, ATP1A3, AKR1E2, TRAJ56, NBPF1, MIR6867, FAM180B, RNA5SP255, CYP1B1, GSG1L2, MYF5, CUL3, CDRT4, CAPN2, RNU6-947P, RN7SKP284,
NUF2, SLC16A14, GLP2R, RNU6-161P, PDE6H, NME8, ZSCAN5A, MIR135B, RNU6-191P, PPP5C, MYBPC1, SMAD5, TOP1MT, LINC00506, RN7SL732P, LINC02127, TM9SF4, SNHG26, RNU7-130P, TAF2, RNA5SP353, LINC01586, RNA5SP119, PRPF19, HEXD,
CD5, ARL14, TOMM22, BLMH, UIMC1, ZNF346, RNU2-25P, HP, LINC02355, NIT1, MIR194-2HG, PFDN2, RBM33, SCN3A, IL6ST, INSIG2, SFN, P2RY14, OGFOD3, DAD1, REN, RN7SKP91, ANKAR, MIR8066, DGKZ,
UMOD, RNU6-5P, LINC02313, RN7SKP36, DGKB, HCAR3, RNU6-67P, ZCCHC7, COL11A1, LRTM1, NFIA, TMEM272, RN7SKP77, PAFAH1B1, WSCD1, BEX1, SLCO2A1, RN7SKP90, PIPOX, C1QC, ETDB, SOST, LEUTX, CELF1, PLXNA4,
ZBTB1, MIR4775, PTBP3, RNA5SP209, TMPRSS9, DOK1, MIR1587, PTPMT1, CDRT8, DCTN1, KLHDC4, HIVEP1, SNORD93, MIR920, RN7SKP266, NDUFS3, GLRX3, RNU6-1146P, SERTAD4BP, LRRN3, COX11, LINC02097, LINC01686, RN7SKP141, STXBP4,
SLC6A20, CCR2, LINC02178, RNU6-100P, MIR513C, MARCOL, RPL10L, GPM6A, GFRA4, CD5L, HOXB13, TMEM143, SYNGR4, ASCL2, SEMA4C, RNY4P13, CLEC14A, LRRC75A, TMEFF1, NEURL2, LAMP3, OPTC, SIGLEC12, RNU7-156P, NKX2-6,
RN7SKP250, SLC9A5, SLC35A3, RNU6-464P, KRTAP4-2, RNU6-111P, EGR4, MSANTD1, CCDST, GPC6-AS1, RN7SL825P, SMAD5-AS1, TSPAN32, RNU6-1212P, CEBPB-AS1, TEKT5, TRAV1-2, DYNLRB2, MEG8, FAM20A, RN7SKP11, GALNT16, GPR52, PLA2G1B, MIR5089,
MIR6806, LINC02258, CD200, RASL10B, VEGFA, ITGA11, SCHLAP1, CTSA, SCIMP, MIR3936, ZDHHC21, RNU2-8P, FFAR4, MYH13, RNA5SP69, RNA5SP399, PDGFD, CD300LB, LRGUK, CEP128, MIR4540, BCDIN3D, ZIC5, OR5D18, ZNF81,
ADCY3, RNU6-1143P, NECTIN4, RNU1-20P, COL9A1, HOXC-AS1, OR10G7, ZNF248, RNU1-133P, RNU6-892P, CEBPB, RNA5SP484, MIR328, CTNNA1, OR14A16, PSD3, GPR37, COL17A1, MIR3171, KTN1-AS1, CX3CR1, LINC01046, SNAP25-AS1, CD79B, VSIG10,
LINC00524, RNU6-163P, LINCMD1, MIR206, MIR133B, MIR6769A, BOC, ZNF710, LINC00904, C11orf21, LINC01248, SOX11, SLN, LINC02869, MIR1179, ST3GAL1, FOXL2, FOXL2NB, RUNDC3A-AS1, LINC00706, RUFY2, ZNF567-DT, PEBP1, LINC02119, CNIH2,
ELN, RN7SL110P, RNA5SP251, KLK3, CPNE6, NTRK3-AS1, USP37, RNU6-828P, RN7SL97P, SLC22A5, PLOD2, COLEC12, RN7SKP159, LINC02479, CNOT9, EHHADH-AS1, C1QB, MYHAS, ZNF567, TPM1, GHRHR, RN7SKP265, MIR3936HG, SLC35G5, RYR3,
BCL2L1, RN7SL216P
